Organism: Homo sapiens
Source: Probes & Drugs

Targets (4):
- DYRK1A (dual specificity tyrosine phosphorylation regulated kinase 1A): biochemical pActivity 5.12
- HTT (huntingtin): biochemical pActivity 4.9
- MAPK1 (mitogen-activated protein kinase 1): biochemical pActivity 4.6
- MKNK1 (MAPK interacting serine/threonine kinase 1): biochemical pActivity 5.96

Compound: PD218076
